# Parkinson's disease 19A

Organism: Rattus norvegicus
Source: Alliance of Genome Resources disease annotations
Evidence codes: IEA electronic annotation

An early-onset Parkinson's diseas that has material basis in homozygous mutation in the DNAJC6 gene on chromosome 1p31.

Associated genes (2):
- Dnajc6 (DnaJ heat shock protein family (Hsp40) member C6): implicated via orthology, IEA based on DNAJC6 (Hsa), aux (Dme)
- Gak (cyclin G associated kinase): implicated via orthology, IEA based on aux (Dme)

Identifier: DOID:0060891
Synonyms: juvenile onset Parkinson's disease 19A; juvenile onset Parkinson disease 19A; PARK19A; Parkinson's disease 19, juvenile-onset; Parkinson disease 19, juvenile-onset
Parent terms: is a autosomal recessive disease; is a early-onset Parkinson's disease
